Organism: Bos taurus
Source: Gene Ontology annotations
Aspect: molecular function
Evidence codes: IEA electronic annotation

Genes annotated directly (2):
- EPDR1 (ependymin related 1): enables, IEA
- PSAP (prosaposin): enables, IEA

GO term: ganglioside GM1 binding
Binding to ganglioside GM1.
Identifier: GO:1905573
Parent terms: is a carboxylic acid binding; is a ganglioside binding
